Organism: Escherichia coli K-12
Source: iModulonDB, PRECISE 278
Method: independent component analysis of RNA-seq profiles; genes with weights of opposite sign move in opposite directions

Genes (10):
- yiaK (2,3-diketo-L-gulonate reductase): weight +0.321
- yiaL (DUF386 domain-containing protein YiaL): weight +0.315
- yiaM (2,3-diketo-L-gulonate:Na(+) symporter - membrane subunit): weight +0.293
- yiaO (2,3-diketo-L-gulonate:Na(+) symporter - periplasmic binding protein): weight +0.267
- yiaN (2,3-diketo-L-gulonate:Na(+) symporter - membrane subunit): weight +0.263
- plaR (DNA-binding transcriptional repressor PlaR): weight -0.248
- sgbH (3-keto-L-gulonate-6-phosphate decarboxylase SgbH): weight +0.231
- sgbU (putative L-xylulose 5-phosphate 3-epimerase): weight +0.225
- lyxK (L-xylulose kinase): weight +0.190
- sgbE (L-ribulose-5-phosphate 4-epimerase SgbE): weight +0.159

iModulon: YiaJ
Regulator: PlaR
Function: Ascorbate utilization
Category: Carbon Source Utilization
